intracellular transport (GO:0046907)
Rattus norvegicus, miEAA, GO Annotations indirect mature

microRNAs (1):
- rno-miR-181d-3p
